Organism: Homo sapiens
Source: Harmonizome dataset HMDB Metabolites of Enzymes
Set type: metabolite
Association: protein-metabolite associations by manual literature curation
Measurement: association by literature curation

Genes (39):
B3GALT5, B3GNT5, CD1A, CD1B, CD1C, CD1D, CD1E, CPTP, GBA2, GBGT1, GLTP, GLTPD2, GM2A, GPAA1, LBP, NPC2, PIGA, PIGB, PIGC, PIGF, PIGG, PIGH, PIGK, PIGL, PIGM,
PIGN, PIGO, PIGP, PIGQ, PIGS, PIGT, PIGU, PIGV, PIGW, PIGX, PIGY, PIGZ, PLEKHA8, PLEKHA8P1

Gene list: Ganglioside GD1b (d18:1/25:0)
Link: http://www.hmdb.ca/metabolites/HMDB11834
